surfactant homeostasis
Sus scrofa, Gene Ontology annotations

Any process involved in the maintenance of a steady-state level of a surface-active agent that maintains the surface tension of a liquid.

Identifier: GO:0043129
Parent terms: is a multicellular organismal-level chemical homeostasis
Child terms with annotated genes: surfactant secretion (2)
Aspect: biological process
Evidence codes: IBA biological aspect of ancestor; IEA electronic annotation; ISS sequence or structural similarity

Genes annotated directly (5):
- MBL2 (mannose binding lectin 2): involved in, IBA
- SFTPD (surfactant protein D): involved in, IEA; ISS; IBA
- MBL1 (mannose binding lectin 1): involved in, IBA
- CTSH (cathepsin H): involved in, ISS; IEA
- BPIFA1 (BPI fold containing family A member 1): involved in, IBA; IEA; ISS

Genes annotated directly: involved in, IEA (4):
ABCA3, NAPSA, OAS1, RCN3

Further genes annotated to more specific terms (2):
TMEM63B, TMEM63A
